Gene set: 16434974-Table2
Species: Homo sapiens
Database: Harmonizome dataset GeneSigDB Published Gene Signatures
Study: PMID:16434974
Link: http://genesigdb.org/genesigdb/signaturedetail.jsp?signatureId=16434974-Table2
Set type: PubMedID
Association: gene-PubMedID associations by PubMedID of publication reporting gene signature
Measurement: association by data aggregation

Genes (28):
- ADGRB1 (adhesion G protein-coupled receptor B1)
- APAF1 (apoptotic peptidase activating factor 1)
- BAX (BCL2 associated X, apoptosis regulator)
- BID (BH3 interacting domain death agonist)
- BTG2 (BTG anti-proliferation factor 2)
- CASP6 (caspase 6)
- CCNG1 (cyclin G1)
- CDKN1A (cyclin dependent kinase inhibitor 1A)
- GADD45A (growth arrest and DNA damage inducible alpha)
- GADD45B (growth arrest and DNA damage inducible beta)
- GADD45G (growth arrest and DNA damage inducible gamma)
- GGA1 (golgi associated, gamma adaptin ear containing, ARF binding protein 1)
- GML (glycosylphosphatidylinositol anchored molecule like)
- HERC1 (HECT and RLD domain containing E3 ubiquitin protein ligase family member 1)
- IGFBP3 (insulin like growth factor binding protein 3)
- MDM2 (MDM2 proto-oncogene)
- MDM4 (MDM4 regulator of p53)
- NOX1 (NADPH oxidase 1)
- NOX3 (NADPH oxidase 3)
- NOX4 (NADPH oxidase 4)
- NOX5 (NADPH oxidase 5)
- PERP (p53 apoptosis effector related to PMP22)
- PLAGL1 (PLAG1 like zinc finger 1)
- TP53 (tumor protein p53)
- TP53BP1 (tumor protein p53 binding protein 1)
- TP53BP2 (tumor protein p53 binding protein 2)
- XPA (XPA, DNA damage recognition and repair factor)
- XPC (XPC complex subunit, DNA damage recognition and repair factor)
